absent axillary lymph nodes
Mus musculus (genes given as human orthologs), Harmonizome dataset MPO Gene-Phenotype Associations

absence of the lymph nodes located around the axillary vein that receive lymphatic drainage from the upper or forelimb, scapular region and pectoral region (Mammalian Phenotype Ontology, MP_0009630)

Link: http://www.informatics.jax.org/searches/Phat.cgi?id=MP:0009630
Set type: phenotype
Association: gene-phenotype associations from phenotyping studies of knockout mice
Measurement: association by various assays depending on phenotype

Genes (10):
LTB, MAP3K14, IL7, TOX, CXCL13, NFKB2, IKZF1, CXCR5, TNF, LTA
